Organism: Homo sapiens
Source: Enrichr library Orphanet Augmented 2021
Set type: genes associated with a disease
Resource: http://www.orphadata.org/

Genes (101):
- KHDC4 (KH domain containing 4, pre-mRNA splicing factor)
- OTUD3 (OTU deubiquitinase 3)
- UBR5 (ubiquitin protein ligase E3 component n-recognin 5)
- PDPK2P (3-phosphoinositide dependent protein kinase 2, pseudogene)
- CRYZP1 (crystallin zeta pseudogene 1)
- PIP5K1A (phosphatidylinositol-4-phosphate 5-kinase type 1 alpha)
- CDK12 (cyclin dependent kinase 12)
- DHX9 (DExH-box helicase 9)
- PIGCP1 (phosphatidylinositol glycan anchor biosynthesis class C pseudogene 1)
- WDR27 (WD repeat domain 27)
- URB2 (URB2 ribosome biogenesis homolog)
- CHD8 (chromodomain helicase DNA binding protein 8)
- CTAGE7P (CTAGE family member 7, pseudogene)
- LINC01347 (long independently transcribed non-coding RNA 1347)
- NCAPD3 (non-SMC condensin II complex subunit D3)
- KNTC1 (kinetochore associated 1)
- POLR1A (RNA polymerase I subunit A)
- ZBTB40 (zinc finger and BTB domain containing 40)
- NUTM2G (NUT family member 2G)
- NUDT13 (nudix hydrolase 13)
- CICP14 (capicua transcriptional repressor pseudogene 14)
- DNA2 (DNA replication helicase/nuclease 2)
- ZNF852 (zinc finger protein 852)
- ZNF81 (zinc finger protein 81)
- NCBP1 (nuclear cap binding protein subunit 1)
- TOPBP1 (DNA topoisomerase II binding protein 1)
- ZBTB39 (zinc finger and BTB domain containing 39)
- HNRNPH1 (heterogeneous nuclear ribonucleoprotein H1)
- GPR75 (G protein-coupled receptor 75)
- TATDN2P2 (TatD DNase domain containing 2 pseudogene 2)
- ZNF782 (zinc finger protein 782)
- XPO5 (exportin 5)
- ZSCAN29 (zinc finger and SCAN domain containing 29)
- NUP205 (nucleoporin 205)
- NUP160 (nucleoporin 160)
- HSPA8P15 (heat shock protein family A (Hsp70) member 8 pseudogene 15)
- MDN1 (midasin AAA ATPase 1)
- PHB1P9 (PHB1 pseudogene 9)
- CHML (CHM like Rab escort protein)
- QSOX2 (quiescin sulfhydryl oxidase 2)
- INTS2 (integrator complex subunit 2)
- MTOR (mechanistic target of rapamycin kinase)
- PFN1P2 (profilin 1 pseudogene 2)
- NEU3 (neuraminidase 3)
- PRPS1P2 (phosphoribosyl pyrophosphate synthetase 1 pseudogene 2)
- RBM12B (RNA binding motif protein 12B)
- ACIN1 (apoptotic chromatin condensation inducer 1)
- MED1 (mediator complex subunit 1)
- ANAPC1 (anaphase promoting complex subunit 1)
- CCNT1 (cyclin T1)
- ANKRD61 (ankyrin repeat domain 61)
- SLFNL1 (schlafen like 1)
- ZKSCAN2 (zinc finger with KRAB and SCAN domains 2)
- PRR14L (proline rich 14 like)
- AMER1 (APC membrane recruitment protein 1)
- WASH5P (WASP family homolog 5, pseudogene)
- ALMS1 (ALMS1 centrosome and basal body associated protein)
- TOP3A (DNA topoisomerase III alpha)
- HEATR1 (HEAT repeat containing 1)
- CNOT1 (CCR4-NOT transcription complex subunit 1)
- KLHL11 (kelch like family member 11)
- AC011290
- LHX4 (LIM homeobox 4)
- PRKDC (protein kinase, DNA-activated, catalytic subunit)
- TASOR2 (transcription activation suppressor family member 2)
- POLE (DNA polymerase epsilon, catalytic subunit)
- XPO1 (exportin 1)
- TET3 (tet methylcytosine dioxygenase 3)
- PRDM10 (PR/SET domain 10)
- PARGP1 (PARG pseudogene 1)
- HNRNPU (heterogeneous nuclear ribonucleoprotein U)
- XRCC2 (X-ray repair cross complementing 2)
- ICE1 (interactor of little elongation complex ELL subunit 1)
- NUFIP2 (nuclear FMR1 interacting protein 2)
- DIDO1 (death inducer-obliterator 1)
- HNRNPA3P9 (heterogeneous nuclear ribonucleoprotein A3 pseudogene 9)
- RNF169 (ring finger protein 169)
- HNRNPA1P49 (heterogeneous nuclear ribonucleoprotein A1 pseudogene 49)
- TSSK4 (testis specific serine kinase 4)
- DDX17 (DEAD-box helicase 17)
- GAPDHS (glyceraldehyde-3-phosphate dehydrogenase, spermatogenic)
- PRPF8 (pre-mRNA processing factor 8)
- NUP153 (nucleoporin 153)
- RFWD3 (ring finger and WD repeat domain 3)
- SNX18P3 (sorting nexin 18 pseudogene 3)
- PAXIP1 (PAX interacting protein 1)
- CLDN20 (claudin 20)
- ZGRF1 (zinc finger GRF-type containing 1)
- RPL23AP64 (ribosomal protein L23a pseudogene 64)
- EDRF1 (erythroid differentiation regulatory factor 1)
- MCM8 (minichromosome maintenance 8 homologous recombination repair factor)
- GEN1 (GEN1 structure-specific endonuclease)
- AC010642
- NUP155 (nucleoporin 155)
- NR2C2 (nuclear receptor subfamily 2 group C member 2)
- NAA25 (N-alpha-acetyltransferase 25, NatB auxiliary subunit)
- ZKSCAN8 (zinc finger with KRAB and SCAN domains 8)
- FUBP1 (far upstream element binding protein 1)
- NEMP1 (nuclear envelope integral membrane protein 1)
- JRK (Jrk helix-turn-helix protein)
- TRRAP (transformation/transcription domain associated protein)

Set: Short stature-pituitary and cerebellar defects-small sella turcica syndrome ORPHA:85442
